Therapeutic Target Database, clinical trial target

Drugs by highest clinical status
Phase 1: BBP-671

Function: Catalyzes the phosphorylation of pantothenate to generate 4'-phosphopantothenate in the first and rate-determining step of coenzyme A (CoA) synthesis. {ECO:0000269|PubMed:17631502, ECO:0000269|PubMed:20797618, ECO:0000269|PubMed:27555321, ECO:0000269|PubMed:30927326}.
EC number: EC 2.7.1.33
Class: Kinase
Synonyms: hPanK3; Pantothenic acid kinase 3
Gene: PANK3
Target: Pantothenate kinase 3 (PANK3)
